# anorectal

Organism: Homo sapiens
Source: Harmonizome dataset GeneRIF Biological Term Annotations
Set type: biological term
Association: gene-biological term associations from literature-supported statements describing functions of genes
Measurement: association by literature curation

Genes (20):
- EFNB2 (ephrin B2)
- DKK4 (dickkopf Wnt signaling pathway inhibitor 4)
- ATP6V1E1 (ATPase H+ transporting V1 subunit E1)
- GLI3 (GLI family zinc finger 3)
- CDX1 (caudal type homeobox 1)
- SHH (sonic hedgehog signaling molecule)
- CECR2 (CECR2 histone acetyl-lysine reader)
- KIT (KIT proto-oncogene, receptor tyrosine kinase)
- MECP2 (methyl-CpG binding protein 2)
- FGF10 (fibroblast growth factor 10)
- DMBT1 (deleted in malignant brain tumors 1)
- EDNRB (endothelin receptor type B)
- PCSK5 (proprotein convertase subtilisin/kexin type 5)
- ERBB2 (erb-b2 receptor tyrosine kinase 2)
- FGFR2 (fibroblast growth factor receptor 2)
- GDF11 (growth differentiation factor 11)
- WNT5A (Wnt family member 5A)
- FREM1 (FRAS1 related extracellular matrix 1)
- SLC25A18 (solute carrier family 25 member 18)
- MTHFR (methylenetetrahydrofolate reductase)
